hereditary folate malabsorption
Homo sapiens, Rat Genome Database disease ontology annotations

A vitamin metabolic disorder characterized by impaired intestinal folate absorption and impaired transport of folate into the central nervous system resulting in megaloblastic anemia, diarrhea, immune deficiency, infections, and neurologic deficits that has material basis in homozygous or compound heterozygous mutation in the SLC46A1 gene on chromosome 17q11.2.

Identifier: DOID:0111678
Synonyms: congenital defect of folate absorption; congenital folate malabsorption; folic acid transport defect; SLC46A1-RELATED CONDITION
Parent terms: is a vitamin metabolic disorder; is a autosomal recessive disease; is a folic acid deficiency anemia; is a Malabsorption Syndromes
Evidence codes: EXP inferred from experiment; IAGP association of genotype and phenotype

Genes annotated directly (1):
- SLC46A1 (solute carrier family 46 member 1): EXP from CTD PMID:21346251; IAGP from ClinVar; IAGP from OMIM; 6 more
